# CTCF CARDIACMUSCLECELL HG19

Organism: Homo sapiens
Source: ChEA3, ENCODE ChIP-seq library
Content: genes bound by the factor in one ENCODE ChIP-seq experiment

Putative targets (1605):
AAAS AADAT AANAT AARS2 ABCA15P ABCA17P ABCA2 ABCA3 ABCB7 ABCC10 ABCD4 ABCE1 ABHD3 ABLIM3 ABR ACAD8 ACAT1 ACBD6 ACBD7 ACCS ACER2 ACKR3 ACOT11 ACOT13 ACP2
ACTA2 ACTR3C ACYP2 ADAM17 ADAM30 ADAM32 ADAMTS1 ADAMTS17 ADCK5 ADCYAP1 ADD2 ADGRG3 ADGRL2 ADORA2B ADPRS ADSS2 AFMID AGAP2-AS1 AGFG1 AHCY AHI1 AHI1-DT AKAP1 ALCAM ALDH5A1
ALDH7A1 ALG10 ALG13 ALG5 ALKBH2 ALOXE3 ALPL AMDHD1 AMFR AMIGO3 ANAPC2 ANGPT2 ANKFY1 ANKRD13D ANKRD18DP ANKRD2 ANKRD30BL ANKRD31 ANKRD45 ANKRD46 ANKRD52 ANKRD6 ANKRD63 ANKS6 ANO3
ANP32B ANTKMT ANTXR1 ANXA2P2 ANXA5 ANXA7 AOX1 AP2A2 AP4E1 APBA3 APBB2 API5 APP AQP10 AQP3 AQR ARF4 ARFGAP2 ARHGAP20 ARHGAP22 ARHGAP24 ARHGAP29 ARHGAP40 ARHGDIA ARL2
ARL2-SNX15 ARL4A ARL8B ARMC10 ARMC12 ARMC5 ARPC3 ARRB2 ARSA ARSK ASAH1 ASB6 ASB8 ASF1A ATAD1 ATAD2B ATG16L1 ATG16L2 ATL3 ATN1 ATP5ME ATP6V0B ATP6V0D1 ATP6V1D ATP6V1G1
ATP6V1G2 ATXN7L1 AXIN1 B3GALT4 B3GLCT B4GALNT1 BACE1 BACE2 BAG1 BAK1 BARX2 BATF2 BAZ1B BBS10 BBS12 BCAR3 BCAS4 BCL2L1 BCL2L11 BCL7C BCRP2 BDH2 BECN1 BEND3 BICDL3P
BICRA BIK BIRC2 BIRC3 BLOC1S4 BMPER BNIP1 BNIP3L BOD1L1 BOLA3 BOLA3-DT BOLL BORCS5 BPGM BRIX1 BRWD1 BTBD18 BTC C1QBP C1QL4 C1R C1RL C1S C2CD3 C2CD4A
C2CD5 CAB39 CAB39L CACNG7 CADM1 CALB2 CALHM5 CAMK2D CAMLG CAPG CAPN1 CARM1 CASD1 CASP10 CASP2 CASP3 CASP7 CASTOR3P CATSPER4 CATSPERD CATSPERT CAV1 CBLN2 CBR4 CCBE1
CCDC142 CCDC144A CCDC144BP CCDC149 CCDC163 CCDC59 CCDC6 CCDC63 CCDC7 CCDC83 CCDC88A CCPG1 CCZ1 CCZ1B CD24 CD274 CD80 CD8A CDC25B CDC37L1 CDC42BPG CDC42SE1 CDC73 CDCA8 CDH2
CDK11A CDK11B CDKN2A CDKN2B-AS1 CDKN3 CDS2 CEBPA CEBPB CELF1 CELF5 CEMIP2 CENPA CEP120 CEP135 CEP20 CEP57L1 CERCAM CES3 CETN4P CFAP251 CFAP58 CFL1P1 CGB1 CGB2 CGRRF1
CHAC2 CHD1L CHD9 CHGB CHMP5 CHRNB1 CIAO3 CIB2 CILK1 CISD3 CITED2 CLDN1 CLDN6 CLGN CLOCK CLTB CLU CLUHP3 CLUL1 CMPK1 CMPK2 CNIH1 CNNM3 CNNM4 CNOT8
COBLL1 COCH COG2 COG3 COG8 COIL COL21A1 COMMD2 COMMD6 COMMD8 COMTD1 COPS4 COQ10A COQ10B CORO1C COX15 COXFA4L2 CPE CPEB3 CPNE4 CPNE8 CPSF1 CRACR2A CRBN CREB3L4
CREG2 CREM CRLF3 CRYBB2P1 CSPP1 CSRP2 CSTF2 CSTF3 CT62 CTPS1 CTR9 CUL5 CX3CL1 CXCL1 CXCL2 CXCL3 CYB561D1 CYB5R4 CYP4V2 CYP7B1 CYRIB DAB2 DAGLA DAPK3 DCLRE1B
DCTN1 DDOST DDX18 DDX20 DDX46 DDX47 DDX6 DECR1 DEF6 DEF8 DENND4B DENND6B DET1 DGAT2 DGKA DHRS13 DHRS7 DHX34 DHX8 DIP2B DIPK1A DIRAS2 DIRC3 DKK1 DLC1
DMAC2 DNAJC11 DNLZ DNM1 DNMBP DNMT3A DOC2GP DOCK6 DOP1A DPEP3 DPH2 DPH6 DPH7 DPP8 DPY19L1 DPYSL3 DRC2 DRG2 DTD1 DTWD1 DTWD2 DUSP10 DUSP11 DUSP12 DUSP18
DYNC2H1 DYNLL1 DYNLT5 EARS2 ECE2 ECHDC2 ECI1 ECSIT EDAR EDN1 EEF1AKMT2 EEF2K EFHD1 EHD1 EHD2 EI24 EID2 EID2B EIF1B EIF2B4 EIF2D EIF3G EIF4EBP3 EIF5B ELAPOR2
ELL ELMOD1 ELOVL7 EMC9 EML3 EML5 EMP2 ENDOG ENOSF1 ENOX1 EP300 EP400 EPHA1 EPHX4 EPRS1 ERAL1 ERBB3 ERCC6 ERICH6 ERLIN2 ERMN ERMP1 ERP29 ESYT2 ETS2
EXD1 EXD3 EXOG EXOSC1 EXOSC6 EXT2 EXTL3 F2R F3 F5 FABP5 FADS1 FADS2 FAF2 FAM131C FAM133B FAM161B FAM162A FAM171A2 FAM171B FAM193B FAM199X FAM225A FAM225B FAM3C
FAM43A FAM47E-STBD1 FAM50B FAM66B FAM66C FAM76A FAM8A1 FANCI FARS2 FBXL13 FBXL9P FBXO34 FBXO4 FBXO42 FBXO43 FBXO46 FBXO47 FBXO6 FBXO7 FBXW5 FCHO2 FCHSD2 FDX1 FGD6 FGF7
FGFBP2 FHIP2A FIBP FIG4 FITM2 FLNB FLRT3 FLT3LG FLVCR2 FMNL2 FNTB FOXA3 FRA10AC1 FRG1 FRMD4B FRMD6-AS1 FTSJ3 FUCA1 FUCA2 FXN FXR1 FXR2 FXYD7 FYTTD1 GAA
GABPB2 GAK GALNT14 GALNT18 GALNT4 GALT GAPVD1 GATA6 GATAD1 GCH1 GCHFR GDE1 GDF15 GDPD1 GEM GEMIN4 GFM1 GGACT GGNBP1 GGT7 GHITM GJC3 GLB1L3 GLIPR1L2 GLIS3
GLTP GLUD2 GMPS GNAI1 GNB1L GNPDA2 GNPTAB GOLGB1 GOLIM4 GOLM1 GOLPH3L GOSR1 GOT2 GPATCH2 GPKOW GPR156 GPR160 GPR37L1 GPRC5A GPSM2 GRAMD1C GRIK4 GRIN2C GRK4 GRM1
GRPR GSTA4 GSTM1 GSTP1 GSTZ1 GTF2F1 GTF2H2C GTF2H2C_2 GTPBP10 GTPBP8 GTSE1 GUCY1B1 GUSBP1 GUSBP4 GYG1 GYS1 H1-1 H3C10 H3C2 H4C4 H4C5 HAAO HACE1 HACL1 HADHA
HADHB HAUS6 HBQ1 HCG11 HDDC3 HEATR5A HEBP2 HECTD2 HECW2 HELQ HGF HIBCH HIC1 HIF1AN HINT3 HLA-H HLCS HM13 HMGB3P1 HMGN3 HMGN4 HMSD HNRNPK HNRNPU HNRNPUL1
HOMER3 HOOK2 HPD HPS6 HS1BP3 HS3ST1 HS3ST3B1 HSBP1L1 HSD17B11 HSD17B6 HSD3B7 HSF2 HSPA2 HSPA4L HSPH1 HTR1E HTR7 HTT-AS HYCC1 HYCC2 HYOU1 IARS1 IBA57 IER2 IER3IP1
IFFO1 IFI27L2 IFI35 IFI6 IFT38 IFT46 IGBP1 IGF1 IL12A IL1RAP IL6R ILK INKA2 INO80D INPP5E INPP5F INSYN2B INTS1 INTS5 IPO9 IQGAP2 IRAG1-AS1 IRAK2 IRAK4 IRF9
ITGA1 ITGA10 ITGA4 ITGA6 ITGB3 IWS1 IZUMO4 JADE1 JADE2 JAK2 JDP2 KAT2B KAT5 KCNC1 KCNF1 KCNJ11 KCNJ6 KCNK5 KCNT1 KCTD12 KCTD18 KCTD19 KCTD6 KDELR1 KDM3B
KHK KIAA0513 KIAA1191 KIF16B KIF21A KIF9-AS1 KIFAP3 KIFBP KITLG KIZ KLHDC2 KLHDC9 KLHL27 KRI1 KRR1 KRTCAP2 KY L3MBTL1 LAMA2 LAMB2 LAMC2 LAMC3 LATS2 LCN10 LIMK2
LIN54 LIN7B LINC00240 LINC00254 LINC00466 LIX1 LMBR1L LMBRD1 LMCD1 LMO1 LOH12CR2 LPAR1 LPGAT1 LRIF1 LRRC36 LRRC42 LRRC46 LRRC4C LRRC59 LRRC71 LRRC8C LRRC8C-DT LRRTM3 LSM11 LUC7L2
LXN LYRM7 MALAT1 MALL MAML2 MAN2C1 MAP1A MAP2 MAP2K1 MAP2K7 MAP3K20 MAP3K5 MAP4K5 MAPK1 MAPK14 MAPK1IP1L MAPK8IP3 MAPT MARCHF3 MARCHF7 MAST1 MASTL MAT2B MATK MATR3
MAU2 MB MB21D2 MCM3AP-AS1 MDC1 MDM2 MDP1 MEAF6 MECR MED12L MED17 MED4 MELTF MELTF-AS1 MEST METAP1 METTL2A METTL2B METTL5 MFSD11 MICAL1 MICAL3 MIEN1 MIF4GD MINDY2
MIPEP MIR100HG MIR1247 MIR1281 MIR130A MIR1322 MIR138-1 MIR152 MIR155HG MIR197 MIR22 MIR2277 MIR23A MIR3188 MIR330 MIR3939 MIR449C MIR4521 MIR4645 MIR636 MIR663A MIS18BP1 MKNK2 MLLT10P1 MLLT11
MMAA MMP10 MMP19 MND1 MNMIP1 MOB1B MOB3A MOB3B MORF4L2 MOXD1 MPP2 MPPED2 MREG MRGPRF MRM1 MRPL10 MRPL17 MRPL19 MRPL34 MRPL38 MRPL39 MRPS2 MRPS33 MT1DP MTDH
MTERF1 MTHFD1L MTMR6 MTMR9 MUS81 MYCBPAP MYH7B MYO18A MYO1B MYO1D MYSM1 MZT2A MZT2B N4BP2 NAA20 NAA80 NABP2 NADK2 NAE1 NAPB NAT10 NBEA NBL1 NBN NBPF10
NCBP2 NCEH1 NCKAP1 NCKIPSD NCOA3 NCOA4 NCOA5 NCOR1 NDC1 NDST3 NDUFA6 NDUFAB1 NDUFAF4 NDUFB10 NDUFB7 NDUFV1 NECAP2 NEDD4 NEK5 NELFA NEURL3 NFATC2 NFKBIA NFKBIL1 NFS1
NFU1 NHLRC1 NID1 NIP7 NIPAL3 NIPSNAP2 NKIRAS1 NLE1 NLRX1 NME1-NME2 NMT2 NMUR1 NOB1 NOC3L NOL7 NOL9 NOM1 NOP10 NOP14 NOXA1 NPPC NPY1R NR2C1 NRG2 NRIP2
NRTN NSG2 NSMCE1 NSMCE4A NTAN1 NTHL1 NTRK1 NTRK2 NUCB1 NUDT17 NUDT22 NUP43 NUS1 NXPH3 OAF OCRL ODAD1 ODAD3 OLFML3 OMA1 OR2L13 OS9 OSBPL6 OSBPL7 OSGEPL1
OTUD3 OVCA2 OXR1 OXTR P2RX4 P3H4 P4HA1 P4HA3 P4HTM PABPC4 PAIP2 PAK1 PAK6 PALM2AKAP2 PALM3 PANK2 PAPSS2 PARK7 PARL PARM1 PARP1 PARP14 PAXBP1 PBLD PCCB
PCDH15 PCDHA2 PCDHA3 PCDHAC1 PCDHB10 PCDHB5 PCDHB7 PCDHGA11 PCDHGA12 PCDHGA2 PCDHGB7 PCGF5 PCM1 PCNA PCNX1 PCP4 PCSK5 PDCD11 PDE4A PDGFD PDGFRL PDLIM1 PDRG1 PDS5A PDS5B
PDSS2 PDZD9 PEG10 PELI1 PELI2 PEX1 PF4V1 PFDN4 PHAX PHKG1 PHLDA1 PIERCE2 PIGC PIGH PIGO PIH1D2 PIK3IP1 PIN1 PINK1 PIP5K1C PIPOX PIR PKN2 PKN3 PKNOX2
PLA2G3 PLCB3 PLEKHJ1 PLPP6 PLXNB3 PMPCB PODNL1 POFUT1 POGLUT1 POLDIP3 POLH POLR1F POLR2C POLR2H POLR2J3 POLR2J4 POLR3B POLR3E POM121L2 POMT2 PON3 POP1 POPDC1 POU2F1 PPA2
PPIF PPIH PPM1F PPM1K PPME1 PPOX PPP1CB PPP1R14A PPP1R37 PPP1R9A PPP2CB PPP4R3B PPP6C PPT1 PRAME PRCD PRDM1 PRDX5 PRECSIT PRELID1 PRICKLE2 PRICKLE3 PRKAA1 PRKAB2 PRKAG1
PRKCG PRKCQ PRMT7 PRPF18 PRPF40B PRPF6 PRPSAP1 PRRC2C PRSS50 PRTFDC1 PSMB4 PSMB7 PSMC3IP PSMD11 PSMD3 PSMD6 PSMD8 PTGER1 PTGS2 PTP4A2 PTPRK PTPRU PUS7L PXDC1 PXK
PXN PXYLP1 PYROXD1 QDPR R3HCC1 RAB11A RAB11FIP2 RAB12 RAB14 RAB21 RAB24 RAB2B RAB32 RAB3IP RAB6A RABGGTA RAD1 RAD51D RADIL RALGAPA1 RAPGEF3 RARS1 RASGEF1C RASGRP1 RBBP6
RBM17 RBM19 RBM34 RBM39 RBM45 RBM47 RBM48 RBPJL RCAN2 REEP5 RELT REPS1 RERG REXO2 RFFL RFK RGMB RGPD8 RGS20 RGS9 RHOBTB3 RHOC RHOJ RHOT1 RHOT2
RIDA RIMS1 RINT1 RIT1 RMDN1 RND3 RNF123 RNF141 RNF146 RNF150 RNF152 RNF214 RNF215 RNF216 RNF216P1 RNF224 RNF39 RNF7 RNLS ROM1 ROMO1 ROR1 ROR2 RP9 RP9P
RPGR RPIA RPL10A RPL11 RPL15 RPL22L1 RPL23AP82 RPL26 RPL26L1 RPL36 RPL36A RPL36A-HNRNPH2 RPL36AL RPL38 RPL5 RPLP0 RPP14 RPP40 RPRM RPS15 RPS20 RPS3 RPS3A RPS4X RRAGA
RRP1 RRP8 RRS1 RSAD1 RSBN1L RSF1 RSL24D1 RSPH3 RTN4R RUBCN RUFY2 RUFY4 RWDD3 SAAL1 SAE1 SARAF SCAF11 SCAF8 SCAMP1 SCAP SCARA5 SCG2 SCN2A SCN3A SCO1
SCO2 SCRN2 SDC1 SDHAP3 SEC14L1 SEC62 SELENOT SELL SEMA3G SEPTIN2 SF3A3 SFI1 SGCD SGCE SGPL1 SGPP1 SGSM3 SGTA SH3BGRL3 SH3GL1 SH3GL3 SH3GLB1 SH3PXD2A SH3RF1 SIKE1
SIRT4 SKIC3 SLAIN2 SLC13A5 SLC14A2 SLC16A1 SLC16A14 SLC16A9 SLC19A2 SLC20A1 SLC22A17 SLC25A18 SLC25A19 SLC25A22 SLC25A37 SLC25A38 SLC25A4 SLC25A44 SLC25A48 SLC25A5-AS1 SLC25A51 SLC29A3 SLC31A2 SLC33A2 SLC35A1
SLC35B2 SLC35B4 SLC35G2 SLC36A1 SLC37A2 SLC37A4 SLC39A1 SLC39A3 SLC44A3 SLC48A1 SLC60A2 SLC61A1 SLC6A15 SLC7A6OS SLC9A5 SMARCC2 SMARCD1 SMPD2 SMTNL2 SNAI1 SNAPC5 SNAPIN SNAR-G2 SNHG11 SNHG20
SNHG4 SNHG7 SNORA16A SNORA17A SNORD111B SNORD1C SNORD50A SNRNP40 SNRPD1 SNX13 SNX18 SNX19 SOAT1 SOCS2 SORL1 SOS1 SOX13 SPAG17 SPAST SPECC1 SPECC1L SPEF1 SPEF2 SPG11 SPOCD1
SPOCK1 SPOPL SPRYD4 SPRYD7 SRGAP1 SRGAP3 SRM SRRM3 SRRT SRSF10 SRSF3 SRSF9 SSBP4 SSNA1 ST13 ST3GAL5 STAG1 STAG2 STAM2 STAMBPL1 STARD10 STAU2 STEAP1 STEAP1B STEAP2
STIP1 STK4 STOML1 STX10 STX16 STX16-NPEPL1 STYK1 SULF2 SUMF2 SV2B SVIP SWAP70 SYCE3 SYNM SYNRG SYS1 SYT11 TAB1 TAF12 TAF13 TAF1B TAF1C TAFA2 TALDO1 TAMM41
TBC1D2 TBPL2 TBX1 TBX21 TCHP TCTN3 TDP2 TDRKH TEF TEX261 TGM2 TGOLN2 THAP2 THAP8 THOC2 THYN1 TIAM1 TICAM2 TIGD4 TIMCC TIPARP-AS1 TIPRL TK1 TLCD1 TLCD5
TLE3 TLL2 TLR1 TLR10 TLR6 TM2D3 TM7SF3 TMBIM1 TMC5 TMC7 TMCO6 TMED1 TMED8 TMEM106A TMEM106C TMEM107 TMEM145 TMEM150A TMEM170A TMEM179B TMEM18 TMEM184A TMEM208 TMEM219 TMEM221
TMEM255B TMEM272 TMEM44 TMEM51 TMEM65 TMOD4 TMPRSS12 TMT1B TMTC4 TMX4 TNFRSF14 TNFRSF21 TNIK TNR TOM1L1 TOMM20L TOMM22 TOMM6 TOR2A TOX4 TP53 TP53I11 TPD52L1 TPGS2 TPH2
TPPP3 TPR TPST1 TRA2B TRAF6 TRAM1 TRAPPC3 TRAPPC5 TRAPPC6A TRIM3 TRO TRPC4AP TRPT1 TSC2 TSEN2 TSFM TSLIG3C TSNAXIP1 TSPAN16 TSPAN17 TSPAN6 TSSK3 TSSK6 TTC33 TTC5
TTC7B TTLL4 TTPAL TTYH1 TUBB2A TUBBP5 TUBG1 TUBGCP5 TWSG1 TXNRD1 TYSND1 TYW5 U2AF1 UBAC1 UBAC2 UBASH3B UBE2L6 UBE2O UBE2Q2P1 UBE3A UBE3D UBFD1 UBR2 UBR7 UBXN2B
UBXN4 ULK3 UQCRC1 USP15 USP2 USP32 UTP23 UTP25 UTP6 VCF1 VDAC1 VIM VIRMA VPS13C VPS13D VPS18 VPS25 VPS36 VPS37D VPS4A VPS8 VTI1A WDFY3-AS2 WDR41 WDR70
WDR81 WDR83OS WFDC10A WIF1 WIPF2 WRNIP1 WT1-AS WWOX XPNPEP3 XPR1 XTBD1 XYLB YDJC YKT6 YME1L1 YTHDC2 YTHDF2 ZBBX ZBED11 ZBTB33 ZBTB39 ZBTB42 ZBTB45 ZC3H10 ZC3H12C
ZC3H13 ZC3H7A ZC3H7B ZC4H2 ZCCHC9 ZDHHC1 ZDHHC16 ZDHHC18 ZDHHC5 ZDHHC6 ZDHHC8BP ZEB2 ZFAND4 ZFC3H1 ZFP64 ZMYM6 ZNF114 ZNF14 ZNF140 ZNF180 ZNF212 ZNF219 ZNF221 ZNF25 ZNF266
ZNF268 ZNF280C ZNF282 ZNF337 ZNF34 ZNF341 ZNF354A ZNF354B ZNF384 ZNF398 ZNF417 ZNF419 ZNF425 ZNF468 ZNF490 ZNF502 ZNF511 ZNF525 ZNF527 ZNF548 ZNF554 ZNF555 ZNF559-ZNF177 ZNF568 ZNF585A
ZNF589 ZNF593 ZNF594 ZNF600 ZNF607 ZNF611 ZNF627 ZNF638 ZNF646 ZNF649 ZNF674 ZNF691 ZNF697 ZNF746 ZNF761 ZNF765 ZNF767P ZNF772 ZNF783 ZNF786 ZNF814 ZNF823 ZNF829 ZNF83 ZNF843
ZNF883 ZNHIT6 ZRANB2 ZSCAN12 ZSCAN21
